# ABL2

Organism: Homo sapiens
Source: miEAA, NPInter mature

microRNAs (69):
hsa-miR-4770 hsa-miR-20b-3p hsa-miR-93-3p hsa-miR-520c-3p hsa-miR-26a-2-3p hsa-miR-106a-3p hsa-miR-125a-3p hsa-miR-320d hsa-miR-302a-3p hsa-miR-15b-3p hsa-miR-6088 hsa-miR-302c-3p hsa-miR-4429 hsa-miR-141-3p hsa-miR-520e-3p hsa-miR-195-3p hsa-miR-4458 hsa-miR-6838-5p hsa-miR-526b-3p hsa-miR-196b-3p hsa-miR-26b-3p hsa-miR-200a-3p hsa-miR-7153-5p hsa-miR-373-3p hsa-miR-1297
hsa-miR-30d-3p hsa-miR-20a-3p hsa-miR-520d-3p hsa-miR-497-3p hsa-miR-30a-3p hsa-miR-128-3p hsa-miR-196a-3p hsa-miR-520a-3p hsa-miR-372-3p hsa-miR-339-3p hsa-miR-4319 hsa-miR-16-1-3p hsa-miR-330-3p hsa-miR-106b-3p hsa-miR-320b hsa-miR-649 hsa-miR-4465 hsa-miR-424-3p hsa-miR-216a-3p hsa-miR-3139 hsa-miR-302b-3p hsa-miR-519d-3p hsa-miR-30c-1-3p hsa-miR-27b-3p hsa-miR-17-3p
hsa-miR-125b-1-3p hsa-miR-3681-3p hsa-miR-27a-3p hsa-miR-146a-3p hsa-miR-107 hsa-miR-143-3p hsa-miR-30b-3p hsa-miR-320c hsa-miR-520b-3p hsa-miR-98-5p hsa-miR-324-3p hsa-miR-146b-3p hsa-miR-15a-3p hsa-miR-302d-3p hsa-miR-302e hsa-miR-139-3p hsa-miR-30e-3p hsa-miR-4500 hsa-miR-103a-2-5p
